MSI2 (Homo sapiens): relations recorded in curated interaction databases

MSI2 interacts with AHCY (IntAct) [PMID 28877994]; ANKRD40 (IntAct/BioGRID) [PMID 28514442, 33961781]; ANXA13 (IntAct/BioGRID) [PMID 26186194, 28514442, 33961781]; ARMC8 (BioGRID) [PMID 29911972]; BAP1 (BioGRID) [PMID 35446349]; BMI1 (BioGRID) [PMID 24457600]; BTRC (BioGRID) [PMID 35073459]; CA10 (BioGRID) [PMID 33961781]; CDK1 (IntAct/BioGRID) [PMID 26496610]; CFTR (IntAct) [PMID 36012204]; CHMP2A (BioGRID) [PMID 35831314]; CILK1 (IntAct/BioGRID) [PMID 26186194, 28514442, 33961781]; CPEB1 (IntAct/BioGRID) [PMID 35140242]; CRIP1 (BioGRID) [PMID 26344197]; CTBP2 (BioGRID) [PMID 30585266]; CTSB (BioGRID) [PMID 26344197]; CTTN (IntAct) [PMID 28877994]; CUL1 (BioGRID) [PMID 35073459]; CUL3 (IntAct/BioGRID) [PMID 21145461, 35563538]; DMRTB1 (BioGRID) [PMID 34133714]; EFTUD2 (BioGRID) [PMID 28515276]; EIF3E (BioGRID) [PMID 34133714]; EIF3G (BioGRID) [PMID 26344197]; ESR1 (BioGRID) [PMID 33731348]; FKBP1A (BioGRID) [PMID 26344197].
MSI2 interacts with FOXA1 (BioGRID) [PMID 30572598]; FZR1 (BioGRID) [PMID 33306668]; G3BP1 (BioGRID) [PMID 26777405]; GJB1 (BioGRID) [PMID 30737405]; GRB2 (IntAct/BioGRID) [PMID 20936779]; GRSF1 (BioGRID) [PMID 32877691]; H2AX (IntAct/BioGRID) [PMID 20000738]; HNRNPA1 (BioGRID) [PMID 26344197]; HNRNPH1 (IntAct/BioGRID) [PMID 26760575, 32296183, 35271311]; HNRNPH2 (IntAct/BioGRID) [PMID 25416956, 32296183]; HNRNPL (BioGRID) [PMID 28611215]; IGF2BP1 (BioGRID) [PMID 35271311]; KCNK3 (IntAct) [PMID 36012204]; KDR (IntAct/BioGRID) [PMID 35384245]; KHDRBS2 (BioGRID) [PMID 34133714]; KIF14 (BioGRID) [PMID 31586073]; KIF20A (BioGRID) [PMID 31586073]; KIF21A (IntAct/BioGRID) [PMID 26496610]; LARP7 (BioGRID) [PMID 29845934]; LIN28A (IntAct) [PMID 34816099]; LOXL3 (IntAct/BioGRID) [PMID 28514442]; LYN (BioGRID) [PMID 36736316]; MAFB (BioGRID) [PMID 31822558]; MAGEA8 (BioGRID) [PMID 33961781]; MAPT (IntAct) [PMID 30367664, 35063084].
MSI2 interacts with MBNL2 (BioGRID) [PMID 34133714]; MDM2 (BioGRID) [PMID 28223335]; MEOX2 (IntAct/BioGRID) [PMID 25416956]; MEPCE (BioGRID) [PMID 29845934]; MIR1-1 (BioGRID) [PMID 28431233]; MIR106A (BioGRID) [PMID 28431233]; MIR106B (BioGRID) [PMID 28431233]; MIR10B (BioGRID) [PMID 28431233]; MIR128-1 (BioGRID) [PMID 28431233]; MIR128-2 (BioGRID) [PMID 28431233]; MIR138-2 (BioGRID) [PMID 28431233]; MIR141 (BioGRID) [PMID 28431233]; MIR143 (BioGRID) [PMID 28431233]; MIR145 (BioGRID) [PMID 28431233]; MIR155 (BioGRID) [PMID 28431233]; MIR15A (BioGRID) [PMID 28431233]; MIR15B (BioGRID) [PMID 28431233]; MIR16-1 (BioGRID) [PMID 28431233]; MIR16-2 (BioGRID) [PMID 28431233]; MIR17 (BioGRID) [PMID 28431233]; MIR18A (BioGRID) [PMID 28431233]; MIR18B (BioGRID) [PMID 28431233]; MIR199A1 (BioGRID) [PMID 28431233]; MIR199A2 (BioGRID) [PMID 28431233]; MIR19A (BioGRID) [PMID 28431233].
MSI2 interacts with MIR19B1 (BioGRID) [PMID 28431233]; MIR19B2 (BioGRID) [PMID 28431233]; MIR200A (BioGRID) [PMID 28431233]; MIR200B (BioGRID) [PMID 28431233]; MIR200C (BioGRID) [PMID 28431233]; MIR205 (BioGRID) [PMID 28431233]; MIR20A (BioGRID) [PMID 28431233]; MIR20B (BioGRID) [PMID 28431233]; MIR21 (BioGRID) [PMID 28431233]; MIR214 (BioGRID) [PMID 28431233]; MIR221 (BioGRID) [PMID 28431233]; MIR222 (BioGRID) [PMID 28431233]; MIR25 (BioGRID) [PMID 28431233]; MIR29B1 (BioGRID) [PMID 28431233]; MIR29B2 (BioGRID) [PMID 28431233]; MIR29C (BioGRID) [PMID 28431233]; MIR34A (BioGRID) [PMID 28431233]; MIR34B (BioGRID) [PMID 28431233]; MIR34C (BioGRID) [PMID 28431233]; MIR363 (BioGRID) [PMID 28431233]; MIR451A (BioGRID) [PMID 28431233]; MIR7-2 (BioGRID) [PMID 28431233]; MIR7-3 (BioGRID) [PMID 28431233]; MIR9-1 (BioGRID) [PMID 28431233]; MIR9-2 (BioGRID) [PMID 28431233].
MSI2 interacts with MIR9-3 (BioGRID) [PMID 28431233]; MIR92A1 (BioGRID) [PMID 28431233]; MIR93 (BioGRID) [PMID 28431233]; MIR98 (BioGRID) [PMID 28431233]; MIRLET7A1 (BioGRID) [PMID 28431233]; MIRLET7A2 (BioGRID) [PMID 28431233]; MIRLET7A3 (BioGRID) [PMID 28431233]; MIRLET7B (BioGRID) [PMID 28431233]; MIRLET7C (BioGRID) [PMID 28431233]; MIRLET7D (BioGRID) [PMID 28431233]; MIRLET7E (BioGRID) [PMID 28431233]; MIRLET7F1 (BioGRID) [PMID 28431233]; MIRLET7F2 (BioGRID) [PMID 28431233]; MIRLET7G (BioGRID) [PMID 28431233]; MIRLET7I (BioGRID) [PMID 28431233]; MRPL18 (BioGRID) [PMID 33961781]; MRPL4 (IntAct/BioGRID) [PMID 26186194, 28514442]; MSI1 (BioGRID) [PMID 33961781]; MYCN (BioGRID) [PMID 35013218]; NAPA (IntAct) [PMID 28877994]; NAPG (IntAct) [PMID 28877994]; NTRK1 (BioGRID) [PMID 25921289]; P2RY6 (IntAct/BioGRID) [PMID 30833792]; PABPC1 (BioGRID) [PMID 26344197]; PABPC4 (BioGRID) [PMID 26344197].
MSI2 interacts with PHB1 (BioGRID) [PMID 27025967]; PHGDH (IntAct) [PMID 28877994]; PHYHIP (BioGRID) [PMID 33961781]; PIN1 (BioGRID) [PMID 26344197]; PITRM1 (BioGRID) [PMID 35831314]; PLEKHA7 (IntAct) [PMID 28877994]; PLOD1 (BioGRID) [PMID 35831314]; PRNP (BioGRID) [PMID 36543142]; QKI (BioGRID) [PMID 34133714]; RAB7A (BioGRID) [PMID 26344197]; RAF1 (BioGRID) [PMID 36244648]; RBFOX2 (IntAct/BioGRID) [PMID 26186194, 28514442, 34133714]; RBM39 (BioGRID) [PMID 28302793]; RBMS1 (BioGRID) [PMID 29395067]; RBPMS (BioGRID) [PMID 34133714]; RC3H1 (BioGRID) [PMID 30209976]; RC3H2 (BioGRID) [PMID 30209976]; RHOBTB2 (BioGRID) [PMID 27941885]; RIOK1 (BioGRID) [PMID 21081503]; RNF113A (BioGRID) [PMID 35819319]; RNF157 (BioGRID) [PMID 28655764]; RNF2 (BioGRID) [PMID 24457600]; RPA1 (BioGRID) [PMID 24332808]; RPA2 (BioGRID) [PMID 24332808]; RPA3 (BioGRID) [PMID 24332808].
MSI2 interacts with RPN1 (IntAct) [PMID 28877994]; RPRD1B (IntAct) [PMID 28877994]; RPSA (IntAct) [PMID 28877994]; RRBP1 (IntAct) [PMID 28877994]; RSPRY1 (IntAct) [PMID 28877994]; SAFB (IntAct) [PMID 28877994]; SDC4 (IntAct) [PMID 28877994]; SEC13 (IntAct) [PMID 28877994]; SEC23A (IntAct) [PMID 28877994]; SEC23B (IntAct) [PMID 28877994]; SEC24C (IntAct) [PMID 28877994]; SEH1L (IntAct) [PMID 28877994]; SEMA7A (IntAct) [PMID 28877994]; SEPHS1 (IntAct) [PMID 28877994]; SEPTIN2 (IntAct) [PMID 28877994]; SEPTIN7 (IntAct) [PMID 28877994]; SERPINH1 (IntAct) [PMID 28877994]; SET (IntAct) [PMID 28877994]; SETD1A (IntAct) [PMID 28877994]; SF1 (IntAct) [PMID 26420826, 28877994]; SFPQ (IntAct) [PMID 28877994]; SGF29 (IntAct) [PMID 28877994]; SGTA (IntAct) [PMID 28877994]; SH3GL1 (IntAct) [PMID 28877994]; SH3KBP1 (IntAct) [PMID 28877994].
MSI2 interacts with SHKBP1 (IntAct) [PMID 28877994]; SIPA1L3 (IntAct) [PMID 28877994]; SLBP (IntAct) [PMID 28877994]; SMN1 (IntAct) [PMID 28877994]; SMN2 (IntAct) [PMID 28877994]; SMTN (IntAct) [PMID 28877994]; SNRNP70 (IntAct/BioGRID) [PMID 28877994, 29802200]; SNW1 (IntAct) [PMID 28877994]; SNX9 (IntAct) [PMID 28877994]; SORBS1 (IntAct) [PMID 28877994]; SORBS2 (IntAct) [PMID 28877994]; SOX2 (IntAct/BioGRID) [PMID 23667531]; SPINT1 (IntAct) [PMID 28877994]; SPTAN1 (IntAct) [PMID 28877994]; SPTBN1 (IntAct) [PMID 28877994]; SQSTM1 (IntAct) [PMID 28877994]; SRC (IntAct/BioGRID) [PMID 28877994, 36736316]; SRPK2 (BioGRID) [PMID 34133714]; SRPK3 (IntAct/BioGRID) [PMID 32707033]; SRRM2 (IntAct) [PMID 28877994]; SRRT (IntAct) [PMID 28877994]; SSR1 (IntAct) [PMID 28877994]; STIP1 (BioGRID) [PMID 26344197]; STOML2 (IntAct) [PMID 28877994]; STON2 (IntAct) [PMID 28877994].
MSI2 interacts with SUZ12 (BioGRID) [PMID 24457600]; TARDBP (BioGRID) [PMID 20020773]; TEC (BioGRID) [PMID 36736316]; TIMM10B (IntAct/BioGRID) [PMID 26186194, 28514442, 33961781]; TP53 (BioGRID) [PMID 28223335]; TRIM28 (BioGRID) [PMID 29955894]; TRIM31 (BioGRID) [PMID 34650049]; TRIM50 (BioGRID) [PMID 28431233]; TRIM67 (BioGRID) [PMID 36215168]; UBE2L3 (BioGRID) [PMID 26344197]; UFM1 (BioGRID) [PMID 26344197]; UPF1 (BioGRID) [PMID 35271311]; USP10 (BioGRID) [PMID 30604502]; VCAM1 (IntAct/BioGRID) [PMID 19738201]; WDR1 (BioGRID) [PMID 26344197]; YES1 (BioGRID) [PMID 36736316]; ZC3H18 (BioGRID) [PMID 29298432].